response to fibroblast growth factor
Homo sapiens, Harmonizome dataset GO Biological Process Annotations

Any process that results in a change in state or activity of a cell or an organism (in terms of movement, secretion, enzyme production, gene expression, etc.) as a result of a fibroblast growth factor stimulus. (Gene Ontology, GO_0071774)

Link: http://amigo.geneontology.org/amigo/term/GO:0071774
Set type: biological process
Association: gene-biological process associations from curated gene annotations
Measurement: association by literature curation

Genes (26):
SETX, HYAL2, TBX1, SNCA, SCGB1A1, DSTYK, CYP11A1, CRIPTO, SNAI2, LHX1, PAX6, CCL5, NR4A1, CXCL8, COL1A1, DLL4, TNC, CD44, SFRP1, PTH, ITGB1BP1, CPS1, EGR3, STAR, CCL2,
HYAL1
